Organism: Mus musculus
Source: Gene Ontology annotations
Aspect: biological process
Evidence codes: IMP mutant phenotype

Genes annotated directly (1):
- Cavin3 (caveolae associated 3): acts upstream of or within, IMP PMID:24069528

Further genes annotated to more specific terms (3):
Slc25a12, Tigar, Trp53

GO term: negative regulation of fermentation
Any process that stops, prevents or reduces the frequency, rate or extent of fermentation.
Identifier: GO:1901003
Synonyms: down regulation of fermentation; down-regulation of fermentation; downregulation of fermentation
Parent terms: is a negative regulation of metabolic process; is a regulation of fermentation
Regulates: negatively regulates fermentation
Child terms with annotated genes: negative regulation of glucose catabolic process to lactate via pyruvate (3)
